Disease: poikiloderma with neutropenia
Species: Mus musculus
Database: Alliance of Genome Resources disease annotations
Description: A skin disease characterized by poikiloderma, hyperkeratotic nails, generalized hyperkeratosis on palms and soles, neutropenia, short stature, and recurrent pulmonary infections and has material basis in mutation in the C16ORF57 gene on chromosome 16q13.
Identifier: DOID:0060551
Synonyms: Navajo immune deficient poikiloderma; Navajo poikiloderma; PN; poikiloderma with neutropenia, Clericuzio-type; USB1-related condition
Parent terms: is a autosomal recessive disease; is a neutropenia; is a Skin Abnormalities; is a Genetic Skin Diseases
Evidence codes: IEA electronic annotation

Associated genes (1):
- Usb1 (U6 snRNA biogenesis 1): implicated via orthology, IEA based on USB1 (Hsa), usb1 (Dre)
